microRNA set: 11-beta-hydroxysteroid dehydrogenase (NADP+) activity (GO:0070524)
Species: Mus musculus
Database: miEAA, GO Annotations indirect mature

microRNAs (1):
mmu-miR-26a-5p
